Organism: Homo sapiens
Source: Harmonizome dataset GeneRIF Biological Term Annotations
Set type: biological term
Association: gene-biological term associations from literature-supported statements describing functions of genes
Measurement: association by literature curation

Genes (7):
- HLA-A (major histocompatibility complex, class I, A)
- HLA-B (major histocompatibility complex, class I, B)
- HLA-C (major histocompatibility complex, class I, C)
- HLA-DRB1 (major histocompatibility complex, class II, DR beta 1)
- PSMB9 (proteasome 20S subunit beta 9)
- SATB1 (SATB homeobox 1)
- TNF (tumor necrosis factor)

Set: hlaa02
